regulation of neurotransmitter secretion
Bos taurus, Gene Ontology annotations

Any process that modulates the frequency, rate or extent of the regulated release of a neurotransmitter from a cell.

Identifier: GO:0046928
Parent terms: is a modulation of chemical synaptic transmission; is a regulation of neurotransmitter transport; is a regulation of secretion by cell
Regulates: regulates neurotransmitter secretion
Child terms with annotated genes: positive regulation of neurotransmitter secretion (4); negative regulation of neurotransmitter secretion (2); regulation of glutamate secretion, neurotransmission (1); regulation of synaptic vesicle exocytosis (19)
Aspect: biological process
Evidence codes: IBA biological aspect of ancestor; IEA electronic annotation; NAS non-traceable author statement

Genes annotated directly (2):
- ACTN1 (actinin alpha 1): involved in, NAS PMID:153745
- TSPOAP1 (TSPO associated protein 1): involved in, IEA

Genes annotated directly: involved in, IBA (4):
- GIPC1 (GIPC PDZ domain containing family member 1)
- GIPC2 (GIPC PDZ domain containing family member 2)
- HCRT (hypocretin neuropeptide precursor)
- MCTP2 (multiple C2 and transmembrane domain containing 2)

Further genes annotated to more specific terms (24):
- A0A3Q1NCE9
- BAIAP3 (BAI1 associated protein 3)
- BGLAP (bone gamma-carboxyglutamate protein)
- DTNBP1 (dystrobrevin binding protein 1)
- DVL1 (dishevelled segment polarity protein 1)
- FBXO45 (F-box protein 45)
- GNAO1 (G protein subunit alpha o1)
- GPR151 (G protein-coupled receptor 151)
- LRRK2 (leucine rich repeat kinase 2)
- PNKD (PNKD metallo-beta-lactamase domain containing)
- PREPL (prolyl endopeptidase like)
- PRKCB (protein kinase C beta)
- RAP1A (RAP1A, member of RAS oncogene family)
- RAP1B (RAP1B, member of RAS oncogene family)
- RIMS1 (regulating synaptic membrane exocytosis 1)
- SLC38A2 (solute carrier family 38 member 2)
- SLC4A8 (solute carrier family 4 member 8)
- SNAPIN (SNAP associated protein)
- STXBP5L (syntaxin binding protein 5L)
- SV2B (synaptic vesicle glycoprotein 2B)
- SV2C (synaptic vesicle glycoprotein 2C)
- SYN1 (synapsin I)
- SYT1 (synaptotagmin 1)
- SYT8 (synaptotagmin 8)
